# Abnormal Epididymis Morphology MP:0002631

Organism: Mus musculus
Source: Enrichr library MGI Mammalian Phenotype Level 4 2024
Set type: genes associated with a phenotype
Resource: http://www.informatics.jax.org/

Genes (133):
- Btbd17 (BTB domain containing 17)
- Aplnr (apelin receptor)
- Anxa1 (annexin A1)
- Asb4 (ankyrin repeat and SOCS box-containing 4)
- Mfge8 (milk fat globule EGF and factor V/VIII domain containing)
- Chrnb2 (cholinergic receptor nicotinic beta 2 subunit)
- Bscl2 (BSCL2 lipid droplet biogenesis associated, seipin)
- Pdgfa (platelet derived growth factor, alpha)
- Cd300e (CD300E molecule)
- Arsa (arylsulfatase A)
- Gal3st1 (galactose-3-O-sulfotransferase 1)
- Nos3 (nitric oxide synthase 3, endothelial cell)
- Gbgt1 (globoside alpha-1,3-N-acetylgalactosaminyltransferase 1)
- Katna1 (katanin p60 (ATPase-containing) subunit A1)
- Esr1 (estrogen receptor 1 (alpha))
- Epha6 (Eph receptor A6)
- Calcb (calcitonin-related polypeptide, beta)
- Ranbp2 (RAN binding protein 2)
- Klhl1 (kelch-like 1)
- Lamp3 (lysosomal-associated membrane protein 3)
- Kcnj6 (potassium inwardly-rectifying channel, subfamily J, member 6)
- Cdkn1a (cyclin dependent kinase inhibitor 1A)
- Slc22a5 (solute carrier family 22 (organic cation transporter), member 5)
- Dmrtb1 (DMRT-like family B with proline-rich C-terminal, 1)
- Bpifa2 (BPI fold containing family A, member 2)
- Rhcg (Rh family C glycoprotein)
- Ccdc42 (coiled-coil domain containing 42)
- Kcnk18 (potassium channel, subfamily K, member 18)
- Dazap1 (DAZ associated protein 1)
- Vti1a (vesicle transport through interaction with t-SNAREs 1A)
- ZNF236
- Ros1 (Ros1 proto-oncogene, receptor tyrosine kinase)
- Gpx1 (glutathione peroxidase 1)
- Zc3h4 (zinc finger CCCH-type containing 4)
- Mfsd2a (MFSD2 lysolipid transporter A, lysophospholipid)
- Pebp1 (phosphatidylethanolamine binding protein 1)
- C19ORF38
- Dpyd (dihydropyrimidine dehydrogenase)
- Casc3 (exon junction complex subunit)
- ZNF557
- Ggnbp2 (gametogenetin binding protein 2)
- Gpr65 (G-protein coupled receptor 65)
- Katnip (katanin interacting protein)
- Rln1 (relaxin 1)
- Spink2 (serine peptidase inhibitor, Kazal type 2)
- Il20rb (interleukin 20 receptor beta)
- Gas2l1 (growth arrest-specific 2 like 1)
- Cgnl1 (cingulin-like 1)
- Cyp11a1 (cytochrome P450, family 11, subfamily a, polypeptide 1)
- Rgcc (regulator of cell cycle)
- Spag4 (sperm associated antigen 4)
- Mei4 (meiotic double-stranded break formation protein 4)
- Hexa (hexosaminidase A)
- Sacm1l (SAC1 suppressor of actin mutations 1-like (yeast))
- Prkab1 (protein kinase, AMP-activated, beta 1 non-catalytic subunit)
- Sox8 (SRY (sex determining region Y)-box 8)
- Tmem106b (transmembrane protein 106B)
- Lgr4 (leucine-rich repeat-containing G protein-coupled receptor 4)
- Ssbp2 (single-stranded DNA binding protein 2)
- Mmachc (methylmalonic aciduria cblC type, with homocystinuria)
- Meak7 (MTOR associated protein, eak-7 homolog)
- Hexb (hexosaminidase B)
- Nckap1l (NCK associated protein 1 like)
- THUMPD3-AS1
- Ulk3 (unc-51-like kinase 3)
- Tdrp (testis development related protein)
- Fshr (follicle stimulating hormone receptor)
- Cdk9 (cyclin dependent kinase 9)
- Phf19 (PHD finger protein 19)
- Ebf2 (early B cell factor 2)
- Bsg (basigin)
- Hsd17b4 (hydroxysteroid (17-beta) dehydrogenase 4)
- Nhlh2 (nescient helix loop helix 2)
- Ces5a (carboxylesterase 5A)
- Atp8b1 (ATPase, class I, type 8B, member 1)
- Plekha8 (pleckstrin homology domain containing A8)
- Pcnp (PEST proteolytic signal containing nuclear protein)
- Gja10 (gap junction protein, alpha 10)
- Egfl8 (EGF-like domain 8)
- Ppm1d (protein phosphatase 1D magnesium-dependent, delta isoform)
- Tst (thiosulfate sulfurtransferase, mitochondrial)
- Kcnj3 (potassium inwardly-rectifying channel, subfamily J, member 3)
- Lrit3 (leucine-rich repeat, immunoglobulin-like and transmembrane domains 3)
- Tk1 (thymidine kinase 1)
- Peli3 (pellino 3)
- Tmem174 (transmembrane protein 174)
- Lhcgr (luteinizing hormone/choriogonadotropin receptor)
- Gdap1 (ganglioside-induced differentiation-associated-protein 1)
- Slitrk1 (SLIT and NTRK-like family, member 1)
- Tmem74 (transmembrane protein 74)
- Lamc1 (laminin, gamma 1)
- Kpna6 (karyopherin subunit alpha 6)
- Gipc3 (GIPC PDZ domain containing family, member 3)
- Rbm22 (RNA binding motif protein 22)
- Sh2b1 (SH2B adaptor protein 1)
- Gata2 (GATA binding protein 2)
- Gprc5b (G protein-coupled receptor, family C, group 5, member B)
- Atp2b1 (ATPase, Ca++ transporting, plasma membrane 1)
- Foxi1 (forkhead box I1)
- Lipe (lipase E, hormone sensitive type)
- Hectd2 (HECT domain E3 ubiquitin protein ligase 2)
- Cst9 (cystatin 9)
- Xk (X-linked Kx blood group antigen, Kell and VPS13A binding protein)
- Xpa (xeroderma pigmentosum, complementation group A)
- Mns1 (meiosis-specific nuclear structural protein 1)
- Lamtor1 (late endosomal/lysosomal adaptor, MAPK and MTOR activator 1)
- Ccdc198 (coiled-coil domain containing 198)
- Crybb3 (crystallin, beta B3)
- Creb3 (cAMP responsive element binding protein 3)
- Rfx2 (regulatory factor X, 2 (influences HLA class II expression))
- Slc4a2 (solute carrier family 4 (anion exchanger), member 2)
- Caskin1 (CASK interacting protein 1)
- Vrk1 (vaccinia related kinase 1)
- Krt1 (keratin 1)
- ZNF398
- Psap (prosaposin)
- Bmi1 (Bmi1 proto-oncogene, polycomb ring finger)
- Sox30 (SRY (sex determining region Y)-box 30)
- Ecscr (endothelial cell surface expressed chemotaxis and apoptosis regulator)
- Lrrc17 (leucine rich repeat containing 17)
- Slc6a14 (solute carrier family 6 (neurotransmitter transporter), member 14)
- Ash1l (ASH1 like histone lysine methyltransferase)
- Grin3a (glutamate receptor ionotropic, NMDA3A)
- Ncoa2 (nuclear receptor coactivator 2)
- Sgpl1 (sphingosine phosphate lyase 1)
- Zfhx2 (zinc finger homeobox 2)
- Bmp8a (bone morphogenetic protein 8a)
- Ms4a3 (membrane-spanning 4-domains, subfamily A, member 3)
- Paqr8 (progestin and adipoQ receptor family member VIII)
- Cyp19a1 (cytochrome P450, family 19, subfamily a, polypeptide 1)
- C22ORF39
- Inhba (inhibin beta-A)
- Kiss1r (KISS1 receptor)
